iModulon: GigA-GigB KO iModulon
Species: Acinetobacter baumannii AB5075
Database: iModulonDB, dataset precise139
Function: Single gene iModulon capturing gigA and gigB knockouts
Category: Genomic
Method: independent component analysis of an RNA expression compendium
Expression variance explained: 0.16%

Member genes:
- ABUW_3260: putative two-component response regulator [Transcription]
- ABUW_3261: putative anti-anti-sigma factor [Signal transduction mechanisms]
